# abnormal postural reflex

Organism: Mus musculus
Source: Mouse Genome Informatics, Mammalian Phenotype annotations of single-gene genotypes

any anomaly in the responses that control the normal position of the trunk and extremities and/or posture

Genes whose perturbation gives this phenotype (14):
- Atp2b2 (ATPase, Ca++ transporting, plasma membrane 2): Atp2b2<wri>/Atp2b2<wri>
- Bloc1s4 (biogenesis of lysosomal organelles complex-1, subunit 4, cappuccino): Bloc1s4<cno>/Bloc1s4<cno> PMID:11110696
- Bloc1s5 (biogenesis of lysosomal organelles complex-1, subunit 5, muted): Bloc1s5<mu>/Bloc1s5<mu>
- Casr (calcium-sensing receptor): Casr<tm1Ces>/Casr<tm1Ces> PMID:7493018
- Dst (dystonin): Dst<dt-J>/Dst<dt-J> PMID:16087202
- fsq: fsq/fsq
- Hfe (homeostatic iron regulator): Hfe<tm1.1Gfn>/Hfe<tm1.1Gfn> PMID:16491649
- Lamb1 (laminin B1): Lamb1<Lt>/Lamb1<+> PMID:26705335
- Nox3 (NADPH oxidase 3): Nox3<het-3J>/Nox3<het-3J> PMID:15014044; Nox3<het-R96>/Nox3<het-R96> PMID:15014044; Nox3<het-R542>/Nox3<het-R542> PMID:15014044
- Scn1a (sodium channel, voltage-gated, type I, alpha): Scn1a<tm1Wac>/Scn1a<tm1Wac> PMID:16921370
- Tbx10 (T-box 10): Tbx10<Dc>/Tbx10<+> PMID:5297683
- Wfs1 (wolframin ER transmembrane glycoprotein): Wfs1<tm1.1Bedel>/Wfs1<tm1.1Bedel> PMID:37386014
- Zeb1 (zinc finger E-box binding homeobox 1): Zeb1<Tw>/Zeb1<+> PMID:13539273
- Zmpste24 (zinc metallopeptidase, STE24): Zmpste24<tm1Otin>/Zmpste24<tm1Otin> PMID:11923874

Further genes annotated to more specific terms (200):
Epgn, Usp46, Plod2, Arf2, Gabrg2, Serpinb5, Sox2, Grin1, Chd7, Ntn1, Foxa2, Trf, tip, Rnd3, Eef1b2, Ucp2, Agbl1, Bace1, Adnp, Shank3, Gy, Zic4, Lepr, Noxo1, Nlgn3,
Prrt2, Hecw1, Fgf7, Ppfia4, Slc8b1, Atcay, Foxp2, Del(7Ube3a-Snrpn)1Alb, mix, Grm7, Hnrnpu, Kcne1, Prss2, Npy2r, Slc24a5, Fgf3, Tlr3, Nptn, Polr1c, Gena313, hpc, 2310039L15Rik, Pou4f1, Npy1r, Epha10,
Ache, ti, Glra1, Ano8, Abcg8, Pkp4, Ca3, Trpv1, Dnajc5, Scx, Cyba, Postn, Myo5a, Eml1, Cacna1a, Reln, Pcdhg, Trib2, Slc30a4, Samm50, Catsperz, Gnb1, Rnf25, Klf7, Ky,
Galc, Nt5dc2, Gnas, Cul3, Afg3l2, Lgi4, Pcdh15, Utp4, Fastkd5, Inpp4a, AU040320, Rxylt1, Cfl2, Lmx1a, Zic1, Rnf217, Gabrb3, Kcnq1, Taok3, Scn10a, Idh3b, Svop, Ndufs4, Tpo, Prepl,
Vegfa, Efnb3, Avp, Spag17, Gramd2b, Shank2, Kmt2d, gand, En2, Grm1, Gnao1, Bdnf, Napa, Faah, Selenop, Alg2, Atp2b1, Kcnj10, Hapln1, Inhbb, Mcub, Ipp, Abcd3, Kcnj6, Otog,
Rora, Vamp1, Atp1b2, Eps8, Srbd1, Nr4a2, Ntrk2, Whrn, Sall3, Six1, Mcoln3, Igsf11, Vegfb, Grid2, Gipr, Lpgat1, Zfp706, Mdk, Glrb, Wars1, Jup, Fbxo10, myol, Chn1, Nr2f1,
Ltn1, Cimap1d, Cdh23, Hipk4, Pmp22, Zfp827, Otop1, Tent5a, Yeats2, Ydjc, stu, Gch1, Tpk1, Hexb, Atp6v0a1, Pcnx4, Hsd17b1, Itpr1, Pfdn6, Mmaa, Nek11, hml, Ccl3, Ighmbp2, Matr3,
Ccl2, Myo7a, Bmal1, Aadat, Ush1c, Eefsec, Dab1, Bsn, Cacnb4, Slc6a5, Stat1, Tubb4a, Phkb, Sod2, Clcn1, Suco, Prpf6, Eogt, Zfp689, Slc60a2b, Cacng2, Tnnc1, Maoa, Gcdh, Atp2a2

Identifier: MP:0002980
Parent terms: is a abnormal reflex
Child terms with annotated genes: abnormal righting response (206)
